Phenotype: nuclear position: abnormal
Species: Candida albicans SC5314
Database: Candida Genome Database phenotype annotations
Description: The location of the nucleus or nuclei within a cell or between separating cells.

Genes whose perturbation gives this phenotype (11):
- ARP1 (actin-related protein 1): null, homozygous diploid, classical genetics PMID:33363697
- DBF2 (serine/threonine-protein kinase): repressible, heterozygous diploid, classical genetics, defective segregation and orientation of nuclei PMID:19460099
- DYN1 (dynein heavy chain): repressible, heterozygous diploid, classical genetics, defect in nuclear migration into germ tubes and hyphae PMID:15590831
- GIN4 (protein kinase): repressible, heterozygous diploid, classical genetics PMID:14769857
- MMS21 (SUMO ligase): null, homozygous diploid, classical genetics PMID:30530734
- MYO2 (myosin 2): null, homozygous diploid, classical genetics PMID:12583918
- SPT20 (Spt20p): null, homozygous diploid, classical genetics PMID:24732310
- SPT7 (SAGA histone acetyltransferase complex subunit): null, homozygous diploid, classical genetics PMID:35350439
- SPT8: null, homozygous diploid, classical genetics PMID:35350439
- UBI4 (ubiquitin): null, homozygous diploid, classical genetics, liquid YPD medium, defective nuclear segregation PMID:21269335; null, homozygous diploid, classical genetics, liquid YPD medium with 10% serum (hypha-inducing), defective nuclear segregation PMID:21269335
- VPS34 (phosphatidylinositol 3-kinase): null, homozygous diploid, classical genetics, defective nuclear migration and segregation PMID:11223944
